Organism: Pseudomonas aeruginosa PAO1
Source: Gene Ontology annotations
Aspect: biological process
Evidence codes: IBA biological aspect of ancestor; IEA electronic annotation

Genes annotated directly (1):
- cheZ (protein phosphatase CheZ): involved in, IEA

Genes annotated directly: involved in, IBA (5):
chpA wspE PA1458 PA0178 fimL

Further genes annotated to more specific terms (3):
PA3345, phoU, rpoS

GO term: regulation of chemotaxis
Any process that modulates the frequency, rate or extent of the directed movement of a motile cell or organism in response to a specific chemical concentration gradient.
Identifier: GO:0050920
Parent terms: is a regulation of response to external stimulus; is a regulation of locomotion
Regulates: regulates chemotaxis
Child terms with annotated genes: positive regulation of chemotaxis (2); negative regulation of chemotaxis (1); regulation of positive chemotaxis (1)
